# CHD7 (chromodomain helicase DNA binding protein 7) (part 1 of 3)

Organism: Homo sapiens
Source: TFLink, small- and large-scale evidence

Targets (10434):
GABRA1 MAP2K6 BAZ2B PLK5 MDN1 POLR2C CLPSL2 KMT5B TRIM24 CYP2J2 DMRT3 MAST1 RAE1 XKRX LYVE1 USO1 MDGA1 KIF1B EXOC5 TMEM154 NUTF2 DLG4 KDM2A NECTIN2 PPP1R12C
IL6R BARHL1 NIPAL3 THBS4 OSTM1 LMO7 EFCAB7 RPSA GALK2 CBX7 LRRC9 SLC4A10 ARHGAP24 GUK1 TTLL4 PLTP RBM12 PTPRQ PCMT1 PTF1A ATP6V1G1 GGCX ARHGAP42 DTD2 ZC3H12C
MACROH2A1 CCDC39 PDE6B GPT FCRLA NDFIP1 GDA CDC26 ARHGEF37 GNPNAT1 MRPS15 MISFA TMEM217 RAP1A ZNF622 GLMP PHLPP1 WWTR1 ANP32B SENP1 MAPK13 TCTN1 TRPM1 ITGAV AP1AR
SP6 BAHCC1 ICAM1 NR2F6 G6PC3 SCYL1 MLLT1 USE1 EIF3D SESN1 FASTKD1 REST MED12 CPSF1 STK36 TAS2R14 TMEM33 KLRG1 SLC44A3 OCIAD1 LSM8 PSMG1 RPAP3 DCAF6 ARMH1
EHBP1 ST8SIA5 KDM7A PCMTD2 SERPINB6 PDK3 PRPF38A EDEM1 RAB27A HSPG2 PID1 COQ7 TPI1 SPHK1 TOMM40 XXYLT1 IFRD1 BICC1 STAC2 TRIM71 GRB14 MRPS33 S100A2 GAS1 CCR6
RND1 VWA5A HNRNPA1 PPARGC1B S100A1 ARL6IP4 RNF10 CCDC9 PITPNM2 CSMD3 RMND5B MCU FBXO30 POMT2 DTWD1 GTF3C3 MRTFB SLC7A4 CNOT3 SERPINA12 FBLIM1 USP24 ZNF121 DNPEP MEIOC
H2BC18 EVL KLHL34 HERC6 KCNQ3 RNF144A UBE2E1 LMBR1 CCNE2 MT3 GFM1 NUP214 TPM3 UBAP1L IGFLR1 ZBTB39 ETV4 MAPKAPK5 CREBL2 ARF6 PPL CCDC86 SH3TC2 KLHL4 ZNF593
RGS3 TSPAN12 C9orf72 USP53 TBCE KIRREL2 RNPS1 ATP5F1B ATXN7L3B NOL9 RNF14 LIMA1 ALOX15 SEMA4B CDIPT SLC25A42 SLC39A12 SGF29 CDK17 MISP3 LZIC HIRA KRT80 ROBO1 TNNC2
NLRX1 ZNF384 SYNPO2 PLSCR3 SAT2 RASAL2 BUB1 XPO6 APH1A CSNK2A2 WWC2 CFAP97 EPHA4 PALM3 ARMC8 CERKL SNX3 IRAG1 RAD51B ZC3HC1 PURB RPS19BP1 EIF3M MKNK2 FOXJ1
SCRN3 SETD1B CACNB1 CORO2A CDC6 SRGAP3 AFF1 HDAC2 NBPF3 CFAP299 ABITRAM SBDS CASP6 KIAA0930 B9D2 JARID2 HSPB8 PUM2 C15orf40 MYCN TMPPE AIG1 SMARCA5 NCAPD3 NPHP3
TAF1D OBSL1 COPS5 CYGB RACGAP1 SERINC4 TRIP10 SNURF GP1BB GDAP1L1 BANF1 KANSL1 DNAH3 PPP2R2A ARHGAP8 PELI2 ADAM28 LDLRAD3 EGLN1 PABPC5 COQ5 CRYBA1 NDEL1 CHST6 KAT2B
TNFRSF11A LRRC8D TUBA1C ART5 MARCHF10 LAMP2 CCDC66 SH2D4A CEMP1 GALNTL5 STEAP1B FHDC1 SP110 KAT6B HIGD2B MBD2 OTOP2 KLF3 DHPS BAIAP3 CD6 LHX6 CENPU SUGP2 CRLF1
TRPM3 EXTL3 PPP2R3C TGFBI TPM1 KIF22 NBPF11 CELA2A SERPINA1 RPRML GOLGA5 TK2 FAM171A2 ATG16L1 UGT3A1 CADM4 C1orf167 GLMN HDLBP BSX ADGRF3 TLDC2 NAT1 CRISPLD2 POLR2A
TPRA1 TEP1 ADIG TAMALIN LARP1B TNNT3 GABRB3 P3H4 CIITA SNX13 C4orf46 EXOC6B HP1BP3 INTS11 RHOBTB1 ACCS CAPG ITGA1 E2F5 IFT88 PLEKHG5 FBXO34 ZNF410 MAPDA SOX12
PCBP1 PEG10 OLFM2 PHPT1 ARG2 RBM47 CEBPA XPNPEP2 GOT2 RPS16 SCN1A RANBP17 C4orf51 HS2ST1 TMEM62 CHI3L2 FAM216A ZNF326 NKX1-2 KCNK3 ZNF486 BTBD1 PKN2 WDR25 LATS1
ERVMER34-1 MAP3K6 ZNF425 KCNJ4 MSMO1 EBF2 PPIL3 GAR1 EFEMP1 DNAJA3 KIF5B KLHL6 CTBP2 PDGFA METTL13 POU2F2 CLOCK CFAP300 TMEM126A PRPH POGLUT3 WDR41 TSPAN18 ETNK2 ING1
GTF3C4 CAPN2 C20orf204 LRRN1 ZBTB46 PALS1 NDNF ST6GAL2 PFDN5 MYBL2 CD3E RGS10 KCNMB2 SYT6 ARHGAP6 CDK10 PATL2 MPHOSPH10 PALM RGL3 TMEM230 SMPDL3A ZFHX2 CALCB CA7
DHX30 CEP97 PPP1R1C CEP72 ERMARD NHERF2 JPT1 DEGS1 TOGARAM1 GMPS DAG1 PLEKHG2 STAU1 PPP2R1B IMP3 ZDHHC1 ZNF781 VAX1 SAT1 NABP1 EXTL1 SLC35H1 MLIP RAP2B TGFBR3
SERPINB8 MIF4GD SNX10 HHEX SFMBT1 CHCHD5 ACVR1B LAD1 CUL3 NAB2 NDUFS2 PROSER3 LAMC3 ACSBG1 KCTD19 LRP12 PMF1 CDK2AP1 PHF6 FAM111B VTN BCAS3 FOXK2 CDC50A MGLL
SLC26A6 RCAN1 TAOK2 MUC20 TBC1D30 CNPY1 CD300LG KAT5 SLC7A11 RHBDF1 ZAR1 LRRC4B AASS RNF111 ZNF433 TMPRSS13 LENG8 CDC37 LRMDA MYO15A CCDC3 MARF1 MATK OXCT1 MCM4
ZC3HAV1 MMP24 TLCD3B PELO CCNA1 DNAH10 ANKRD50 NASP KRT19 SLC25A10 TSEN15 ESRP2 GALT FBP1 IKBKB HERPUD1 SPATA31E1 GPR183 DGKG MAGI3 KLF16 TRIP11 EPHB4 OPN5 ALOX12
TXNRD1 ATAD1 TMX4 ST8SIA6 NSMCE3 RUBCNL TMEM95 IRF9 SEMA3A FLT3LG LRTOMT ERBB2 TRGV2 INSYN1 RBKS TULP1 CNTNAP3B SLC9A8 SNAP23 ADPGK SLC37A1 SDE2 BTF3 CDK6 HOXD12
LUC7L CNDP2 HIBADH OXR1 IRF1 NEURL4 PTPN11 RAPH1 SLC4A5 SOX9 SLC2A4 TRAPPC5 TYSND1 COL11A1 TECPR1 CPNE1 ZNF221 DRD1 EIF1 CEP70 PNPLA6 PCP4 NDUFS5 GID8 STK40
SLC27A5 SAXO1 SYN2 PDE4B ZNF276 AQP1 GPR101 SERPIND1 PKIG GABRG3 SELENOT TRPV2 NDUFB9 UNC119B TRAF4 SORCS2 ARHGAP27 FBXO32 CHST1 GJB6 HCRTR1 ACOT4 MXRA7 DNAH6 CD151
ADGRD2 APOB PPP1R14C MAEA RNF139 TMPRSS5 LARS1 MAOB COL1A2 GNL1 PSMB3 STN1 GORASP2 CLDN1 SLC25A35 FGFR1OP2 DNMBP LHB MRPS18B KIF25 IDO2 YY1 RBM4 DCDC2C HOXA4
HYAL2 CCDC177 UNKL LRP3 TACC1 SSNA1 SAXO5 CXXC5 GNAO1 UBR4 NDUFB5 KCTD12 KIAA0040 RBFOX1 AZI2 PAX5 GALNT11 LAMA2 H2AC12 ITGA5 RARB OARD1 TRIM41 KREMEN1 REL
PLPP1 RPL39L SHARPIN PLCG2 ANKRD65 CEP95 PDK1 EIF3F FBXO27 MUC4 COX7C RPL35 PIK3AP1 ALX4 SUSD5 AFP ST7L EGFR ZNRD2 TRAV29DV5 ODAD3 MYBPC2 DNAJB6 PCGF1 TESMIN
IFNGR1 SNX9 FAM220A LITAFD L3HYPDH CALHM4 BACH2 FMNL2 SLC25A34 CIT ZDHHC2 DCK FAT1 PZP PKD1L2 CDCA2 ADGRG2 GAGE13 UTP20 FBXO5 RPS15A ZBTB21 UBA52 PDGFRL MACC1
CLIP4 GPR132 TMEM167A LKAAEAR1 ERLEC1 DDX11 CCDC90B KIAA1586 NDFIP2 ANKRD1 HSP90AA1 CRHBP HPS5 TMEM253 LMX1B CLVS1 AP2S1 DUOXA2 SOAT1 VNN3P PLAC9 NRAS PSMD6 LZTR1 PLA2G6
SPRED2 SPAST DNAJC2 TJP1 BMPR2 MT1H SCG5 CECR2 USP37 ZSCAN16 WAS KIF12 HSPA1L OSGIN1 TIMP3 ATP8A2 NR1D1 MAP1A BHLHA15 VPS28 SSR3 MMUT ZNF823 PLD5 KLK7
DCUN1D1 NME6 ZBTB18 FBXO10 OR51S1 GFRA3 PHF21A ANAPC13 FLT3 SLX9 MAIP1 GLI2 ADAMTSL2 MOB1A FGF8 UPF3A GNA13 COA7 PNMT PCDH18 PARP14 SCNN1A HS3ST5 PUM3 ABLIM2
GPR83 CYP19A1 NUDT8 ITPK1 SLC37A2 SANBR SHPK ZNF888 RAPGEF2 MPPE1 TACR1 PTK2B TEX9 EPS15L1 TUT1 SLC1A3 GCN1 CELSR1 CCDC47 AFF4 FHL1 FGF14 CNTN5 ORC4 LIX1
SPATA9 CHP1 AGPAT4 SCP2 TRGV8 TRDC CCDC34 PDGFB CCDC126 KDM4C FAM177A1 PRMT2 SIRT5 ABLIM3 MRPL3 PYCR3 TBCB RTP1 SYNPO TRAPPC14 HGH1 IL17RA GMNN WDSUB1 QTRT2
TUSC2 PANX1 ZNF33B ARHGAP29 PIANP THUMPD3 RNASEH2B MORC3 PDCL PRKN MEF2A TINAGL1 ZHX2 BTG1 GPR161 KIF11 UBAP1 JPH2 TRAPPC6B SLC10A4 CCDC85C KLK10 CPB1 CENPH SLC47A1
COX7A1 MAP1LC3C FTL ADCYAP1 ULBP3 SIM1 GSG1L FKBP7 GLIPR2 SLC35D4 BOD1L1 NR3C1 ELP3 GATD1 ATG2A PIP4K2C IGDCC4 CNTRL TLR1 KDM5A DYNLT2B ZNFX1 CDK7 GALNS CD70
TOR4A DDR1 HERC2 PDHX FHOD3 MAGI1 MYBPH GRAMD1B TP53BP2 NHLH1 LIMD1 RPLP0 METTL2B DZIP1 CHRNB2 NFAT5 TPT1 FZD6 SPACA6 STAM NUP133 RNF141 LRIG3 SH2B2 NDST1
PRR15 LRRC42 EEF1AKMT2 RGS7 DDX46 LRP1B SEM1 SIRT2 RBM23 CTPS2 HAS1 CRYZL1 ASB9 TMPO IFT25 CADPS2 FRAS1 KCTD1 GDNF TBL1X ZNF804A CSPG5 SEMA6D REN NRSN1
PCDH7 CENPB SYCE2 TMEM14C ZRANB3 MAPK11 HMGN3 WTAP FREM1 FAM53A CXXC4 SVOPL BARX1 APRT KLC3 EIF4EBP1 KAZALD1 MPZ SLF1 COX7A2 CCNI CDKN2AIP MGST2 DACT1 PNMA8B
DDX55 LIFR ZFAND6 TMEM150C SLC11A2 IL4I1 CPD FAS METTL14 MICU2 MORN3 CCNJL DRAM2 ZNF445 FOXL1 MYOF KCNIP4 SUPT5H CHEK2 DAZL CMTM5 VPS53 UBE4B TP53BP1 TMEM184C
GPR137B ELOVL7 ZNF770 SYT1 QTRT1 COMMD6 PIM2 PRRT2 CTDSP2 TNFAIP8 SHROOM2 APOA4 ZNF827 IGLV7-46 RWDD3 USP33 USP13 RPH3AL FYTTD1 DUSP8 FGF2 PMFBP1 C1orf53 EML3 PI4K2A
ZNF43 SRI RPN1 APEH TIE1 MAP2K1 RAB5A ETV5 GPRIN2 ADNP LACTB2 BTN3A1 SPART CEP250 ZNF747 MAPK8 IGSF9 B4GALT1 GOLGB1 LRRC24 SLC4A7 DENND3 DAD1 DTD1 SLC24A4
RBMX VPS26B UNC80 CAB39 OSBPL11 CENPS-CORT C5orf52 SULT1B1 NPY5R IFT46 NAA35 NME1 SDF2L1 CENPP FMO5 KCNS1 HELLS TMEM220 COL5A2 TOR1AIP1 RAB5IF PCCA MYH7B LUM TNPO2
ZBTB3 ARMCX5 SVBP KCNK1 LY6G6E DMAC2L RNF121 DHRS13 IL17RC NTPCR LTBP2 RBMS1 FILIP1L FGFR4 NDUFV3 AIDA RPS3 TMEM161A ACACB MARK3 WWC1 TSR3 MED15 MARVELD1 ENO1
SLC38A9 PLXDC1 PANK2 SLC16A5 LURAP1L NLGN2 SLC19A1 KCNV1 RNH1 THOC1 DRAM1 FGL2 PIH1D2 POMGNT1 GHR PIM1 SIPA1L2 CHAC1 SLC13A3 TRAF3IP2 TAF12 STARD3NL TAF15 KIF7 CLSTN2
SOBP ARHGAP40 PROC ATP13A2 EEF2 RHBDL2 DIAPH1 EBNA1BP2 SINHCAF HOXC12 CACNA2D4 TAOK1 USP39 ARSG SUCO GRIP1 UTP25 MARVELD3 HSPA9 PDK2 TTLL7 FAM186A PKHD1L1 PCBD1 THEM4
MYO16 AKR1A1 PPP1R26 SH2D5 DPF3 EGF CRIP2 SNX22 KLHL9 DKK1 LRRC56 DYNLRB1 B3GAT3 NUP205 VKORC1 CDK13 MLLT10 TESK1 RALYL CNKSR3 CRIP1 MAMDC2 EXT2 UNC5D ARFGEF1
PDE10A SNAPC3 ATXN10 SLC25A25 SYDE1 CAND1 RCCD1 CDH4 PIGQ ETFBKMT SUMO1 CEP85 ENY2 RIOK2 ITPRIP F2RL1 DYNLT1 ELAVL2 HEMK1 VPS54 ARF3 MERTK VPS33B DEPDC1 ACTR8
EPB41L4A COP1 CYREN STX18 IL13RA1 PACSIN2 ADAT1 DMGDH PCOLCE ST3GAL6 TTLL3 JKAMP KLHL27 EFCAB13 GNB4 DYNLT4 TRAV38-1 SYNJ2BP-COX16 KIAA0319 NRIP1 ENOSF1 SNRPD3 ANKRD24 DPP10 PPIC
EMC6 TRUB2 GADD45G BMPER TMEM179B AGPS CPLANE1 KLHL11 TLN2 FLI1 MGAT4B LRRK1 LRRC74B SACK1F SH3BP1 RBM8A RAPGEF1 APLP1 HDAC9 RHBDD3 NSMAF DLC1 CRIM1 EPHA1 EML6
PNMA2 INPP5B ANKRD40 USH2A PHF3 STAT6 RNASET2 TLCD4 CLSTN1 SLC39A2 FREM2 C9 C20orf96 GDF15 HTR1D ADAMTS14 SLITRK1 C17orf67 EEF1AKMT3 MOK EPRS1 HLF SAR1B PTTG1IP CFAP61
TCFL5 HEXIM2 CEPT1 HS1BP3 MET ETS1 ZNF786 CDK5 MRPS30 ADAMTS3 NCMAP NAAA PNPLA5 ZW10 PROM1 FHIP2A OSBPL6 NANS USP48 CYSLTR2 DLX2 RPTOR TPRX1 PYGO2 RBBP5
NUDT15 IL18 CCSER2 PIEZO1 KDM6B GPRASP2 OVOL1 RIGI MAP2K3 PIK3CG GBX1 C6orf62 TTF2 NFKB2 CCT8 MARS1 ANKRD13D FGD4 ORC6 SCAND1 ZNRF2 HMBS LRRC73 ITM2A SKP2
ANAPC10 LPXN PCDH17 TIMP4 VPS8 MED28 CDX4 LUC7L2 HACD1 FAM3B H2BC26 ANAPC5 ZBTB1 STXBP1 CES4A CCT6A VWA1 ANKMY1 AKR1B1 SKA1 POLH PNRC2 RDM1 CMTM8 RGS20
UTP3 CCDC107 MED10 PPM1L PAPSS2 SYNDIG1L NDUFB8 NPAS2 ATP13A4 CDO1 PPIE PDZRN4 HPS1 EPS8L1 RRM2B THADA FANCA H2AC20 PARP12 TYW5 JRKL PDLIM2 TPM2 GSX2 TTC39A
SNRNP25 ZHX3 PRMT7 ZGRF1 KNSTRN PCBD2 TSEN54 ARHGEF6 FBF1 TSLIG3C NFXL1 H2AZ2 ALKBH5 STK32B ADCY6 CUL2 CELF3 UBE2L3 ZNF775 HMGB1 PEX2 KIF1C MBNL3 IPO4 ARHGEF26
PHIP ATOH8 ZNF212 MGAT4C DYNLL1 CAPN5 FAM228B SLC36A4 TSPAN32 EOLA1 ARHGAP18 PRKCB ANLN ZNF672 PYCR2 DBX2 DAP3 SREBF2 ABHD18 SSTR1 DSC2 BDKRB1 ARSI PMEPA1 KLF6
CCDC25 SCG3 ZNF34 MYOZ3 SPAG1 TUSC3 CTTN PHLDB2 TAF11 SLC15A3 TEX22 ZKSCAN2 WDFY1 SPNS1 TCOF1 DIABLO ZDHHC19 MARVELD2 TARS2 MRO NLRP2 TMEM222 CREBBP CKLF-CMTM1 MPC2
NELL1 DNASE1 CDYL SLC9D1 PRSS23 DYNC1I2 MAP1LC3A NIF3L1 MBLAC2 GJA1 ARL13B RPLP1 ACBD7 WAPL DIS3L PRPF31 EYA3 SMIM10 CRLS1 CP ANTKMT RECQL5 PDGFRA EXOC7 CDC50B
TNRC6A UBOX5 PER3 GTF2F1 PLEKHG4 MAPK12 ATP6V1D ISG20 CEP128 TMC8 MPG CNN2 APOA1 LSM11 SGCZ RFX7 UAP1 OSBPL7 SEC24C ZNF879 DCC TAF3 USP49 CTNNB1 OLIG3
AKAP12 ADAM29 TMEM120A TLR4 TBC1D19 MT1E MICALL1 XRN1 CSHL1 VRTN SHANK2 PLPP6 CPEB2 PWP1 NSMCE4A RAPGEF4 ZMAT4 MTM1 LMNA CDC14B TPP1 CNGB3 ZC3H8 POLDIP3 PPP1R37
RBPJ GIGYF2 ATP8A1 ATP6V0C NLGN4Y DNMT3L PLEKHA6 GPATCH8 MID1 SRPK2 BLMH MOGAT3 CLCNKB CYTH2 PRSS27 SPATS2 RHOG IARS1 ACVR2B TMBIM1 KRTAP13-3 MOV10L1 HRH1 ARMC1 STK11
CALR TBR1 PPM1H SLC7A3 RNF19A SP8 GK5 DSG2 ANKRD6 CYB5B RELCH GABRR3 XPNPEP1 TRIM26 NRN1 PPP2R3B CRTAP UBAC2 HSPA1B ADGRB2 ADAT3 TEAD2 SLC23A2 CDH3 TGIF2-RAB5IF
UBE2Z CNKSR2 CENPF DNAJC17 ZNF782 EFR3B TIMP2 RAB35 PTPN23 IQUB CAAP1 FGF19 GSTM2 FGGY MYZAP OSR2 ZNF461 LPAR3 MACF1 APTX DOCK8 PPP1R3E MAML1 UPK3B TRIB2
ZBED4 RAB2A HOMER2 CCDC82 MAPK1 CHCHD10 PXN PRKG1 GCC2 C2orf42 AURKB PTPN13 SHC2 TMEM18 MZT2B CNN1 PPP1R3D ALOX5AP H1-3 ALOXE3 TRIB1 LINC02961 CCNL1 ZNF510 ARHGEF11
ZNF217 LIG1 PLCXD3 NEK7 ADAM9 CFAP100 PSMB5 MTTP FN1 PGM2L1 MBOAT7 ZNF687 IRX3 SULT1A2 ACTB ZNF396 DCTD PPM1K ABCB10 TMEM243 RAB3GAP1 CGAS TSC22D1 NOX3 PAIP1
TFE3 SPDYE4 GRAMD2B ANO9 TMEM178B SPACA7 LTBP4 ALCAM RDH13 SDC2 MCPH1 SLC18B1 EMC8 PNPLA8 MYH9 MRM2 SIL1 NMRK2 SLC60A1 INO80B IFT74 TSEN2 GRK3 ST3GAL1 BOC
POLR1F BCL7C POLR1E AKAP1 TEX46 PHF10 KLHL13 ODR4 KLRG2 CLIP3 TUBD1 AP5M1 STIL BPIFB3 CCR10 FOXB2 CREB3L2 MAP1LC3B2 LEPROT UNC45A COX16 GPR157 KCNAB2 EFEMP2 TRMT10C
ADORA1 MATN3 GTPBP8 ACACA TMA16 UST CDH10 CDC25C ZNF354B RUNDC3A CA8 CRABP2 NTSR1 SNX25 ATXN2 ESYT1 CD93 SPSB1 MFAP3L WDPCP AFF3 NDUFA12 TNC CARD8 AP3S2
HOXB6 DEUP1 FNDC1 VGF DCTN5 DNAJB9 RETREG3 NPIPB8 RASSF1 ZNF280C EXD2 USP2 IFNAR1 ATG3 STC2 ANAPC4 MAD2L1BP LRBA HOMER3 POR AXDND1 ERVK3-1 EPDR1 SLC6A15 RTL10
MVK THOC6 RPAP2 NR1D2 GADD45A DCTN6 IRAK3 PPP2R1A TIGD1 DVL2 PDCD11 RBM39 KMT2D NFKBIL1 ZNF227 CEP15 EPC1 FYN TTC1 FLOT1 LMTK3 EIF1AD RAI1 ZMYND8 JAGN1
ALS2 FAM89B JAM2 CEP170 ALDH3A2 HPS4 GOLGA7 BRMS1L CFAP418 DNAJC16 SMNDC1 ADAMTS17 SNX2 UBL7 NPTX1 NUDT3 KCNA4 GNB2 PNMA8C PFKP ERMN DENND4B PKP2 BLOC1S1 TMEM60
HAGHL MFHAS1 MBD6 SCN3B DECR2 LRRC8A FAM107B TUBB MPPED2 NOLC1 COG3 NPEPL1 C5orf15 ZBTB7B TMEM64 SPATC1L FXYD2 CDC42BPG MKX GPBP1 ERC1 PSME3 HNRNPA2B1 KMT2E SPMIP7
KAZN MLPH MTMR4 SMC6 ZNF684 RCOR1 SCLT1 IK CDR2 EEF1AKMT4-ECE2 ECI1 ZFYVE1 ATPAF1 KBTBD7 TMEM175 CAMKV IPO13 SREBF1 PAX7 ZNF8 GLE1 PRPF4 SPATA18 RASA4 PPP1R16B
LPAR2 EPCAM NBDY ADAM12 IGKV1D-42 DNAAF1 HBS1L KIAA0513 RENBP ZDHHC12 RICTOR EIF3G NPPC TACO1 ARHGAP5 GDPGP1 E2F3 HRCT1 COMMD7 WDR3 MBP BCAS4 DPY19L3 MB SOX15
HRAS HAAO MAN2B2 PRMT1 GRIK4 MAN2C1 POLG2 METRNL NPNT NUS1 SLX4IP SAMD13 KLK2 SETDB1 CDK12 COG5 RHCE AKR1C3 F2R CAMSAP3 ADAMTSL1 SLC12A8 OTULINL COTL1 PLXNA4
SECISBP2 PPP1R3C HPCAL4 MTCL3 PYGL CSNK1D TSPAN9 ACOT6 WNT3 DNAJB4 DLX4 SUMF1 ZFP30 LSP1 KRT18 RAPGEF6 SMYD5 ATG4B FAM204A SH3BGR SOCS2 SSBP3 UBAP2L ASRGL1 CISD3
TOP1MT CCDC88A CTSE ABCF3 CTNND1 SLC14A1 SMOX TMEM151B MRPL9 GPX4 THG1L RBM24 NLRP1 ATP6V0E2 SLC6A14 KCNH8 KSR1 SMARCD2 KIAA1328 NEK8 MEF2D MS4A8 H2BC17 PRKCE SNRK
MTA3 LRRTM2 AKT3 LIN28B MANSC1 RABGAP1L ANKRD11 UBR5 PTGES3 SETBP1 PODXL ARID4A UBXN1 JAG1 PIBF1 FZD1 LY6E TNFRSF19 SPINDOC TRIM61 YARS1 SMARCC1 EIF2S1 BCL9 USP3
TSC22D4 LGALS8 EBPL MID1IP1 TBC1D2B JDP2 SORBS3 C8orf74 ASCC2 RXRG AADAT FOS ISL1 GTF2F2 ASF1A GSK3A HES2 TMEM123 YBEY PRRX1 CUL5 RBFOX3 ZNF114 SAMTOR NEUROG1
RDH11 BMX RAB1A NFIX RASSF6 METTL1 PPP1R13L GCNT1 RNF207 GNG3 TRAJ7 LGALSL SPAG7 CRIPTO EPB41L2 NUP43 CLEC3B CPQ DNAL1 GDF5 TM4SF4 GRHL3 FBXO41 HMSD PALM2AKAP2
GGACT FMNL3 GSTO1 THSD8 CELF1 PALLD DOCK7 TRIM69 ZSWIM7 SLC15A2 NRSN2 USP7 KCNK13 PLA2G4B HSH2D ARAP3 GLIPR1L1 SPPL3 ESR2 HEMK2 MGARP NECTIN3 TSN TM6SF1 DUS1L
CD276 DOP1B COL17A1 MTA2 RNF11 SLC6A9 SP5 PAN2 SLC61A1 CXCR4 GRIP2 ANKRD20A8P CX3CL1 POLE3 KLF13 ZNF674 PPP4R1 RABEP2 FSTL4 ITPRID1 SPAG8 LRRN2 LRRK2 TRBV13 EIF2AK1
MSH5 ZNF202 TEFM SIPA1L3 TNRC18 GPHN NPHS1 TFPI SARAF SS18 ARMC9 TRAJ25 RNF24 VARS2 GAS2L1 USF3 VPS37C FGF18 ZNF696 BANK1 MYLK DLG1 ZDHHC3 TRAV36DV7 GARIN1B
CDAN1 KCNJ13 MDM2 RABL6 CARHSP1 ZNF700 KIFC1 FTO SPOP TWSG1 FLT1 PRKCG ADGRL2 ORC2 CHST10 EPHB1 FBXO6 CPSF6 OGG1 MOSPD2 RNF150 RUNX2 POLE STARD3 EDNRB
ACAT1 SLC25A53 GLRX KCTD18 TTYH2 COL6A5 PRKDC RPL15 ASF1B VCAN ZNF683 GRIK3 NPTN HACE1 ID1 ZCWPW2 UBE3D GMPR TBC1D31 ZNF501 DHRS4 PPDPF TIMM50 TXN CH25H
TRAJ28 DNAH12 RPUSD4 TRPV4 TESPA1 RALGPS2 STARD6 ZNF385B FKBP14 VSIG10 ECM2 SLC51A NCBP2 ADAMTS19 CHPT1 DDX60 KREMEN2 FOXO3 CD47 CNP ASNS FAM229B LRRC53 MYO18A S100A5
FAN1 PHLDA3 TUBG2 DCP1A DNHD1 CAPS2 PARP15 PLXNA2 WNT10B ADM5 GRHPR RCAN2 NCEH1 FGF12 VASP SMIM12 SYT8 PTCH1 API5 ANKRD18B CFL1 LXN LRRC23 GPR141 NOP56
PATL1 FNTA GPR107 IGFBP6 CHSY3 C2CD2L CREBZF CILK1 KPNA2 LAPTM4A DCTN3 CAMTA1 OAZ1 NKAIN1 NDUFA6 BAG5 DAXX FBXL15 CCT4 IL11RA MXD1 FXN TTC19 NDRG3 IDH3G
WDHD1 HMG20A PIP5K1B FBXL19 MAB21L2 ZNF200 PI16 SLC17A7 ACTRT2 CASP7 ARHGEF28 SCRN1 TRIM39 TMEM39A LHCGR PTPRO ZNF554 NME4 CDNF NELFA RNF215 CAVIN2 IRX2 VPS4B AP2M1
CASP12 LATS2 NTHL1 PLAGL2 NEO1 AP2A2 ABLIM1 RELA GPX7 PTPMT1 LTAP1 ZNF783 MYO7B TET2 SLC5A2 MED21 UGT1A6 RGS12 NOS3 RNPEP CCT5 ZNF462 LIMCH1 ACVR1 STAR
GLT8D2 LHX5 DAND5 MCCC1 TXNRD3 CD82 TLE1 RPN2 FUS STX10 DPPA4 ADRA1A ZNF224 CRK ACSM3 CRYAB PCCB FAM177B TXNDC15 ATG14 RBMS3 ARHGDIA CKAP5 ZNF654 PREP
INO80 FNDC3A CACUL1 TRIM25 TCEAL1 CCM2 SIRAL2 ZNF225 PNISR FNBP1 ACSL3 ANKRD13B ACVR1C NEDD9 CNN3 TMEM87B UHMK1 GNPDA2 SUN1 CNOT7 ETNK1 ZNF623 NUCB1 TAF1A CCNB1
NEMP2 PACRG HOXB1 DRD2 PANO1 STK25 IGF2BP2 TMEM14A ACOT13 MARCKS HEY2 C1orf21 BCAM DHRS12 DPH2 PPRC1 KCTD13 POU4F2 TKT USP28 R3HDML STK38 GPC1 PSTK PFN3
VEZF1 GRM2 DYNC1LI1 ZNF790 CIMIP4 RFLNA EPB41L3 LRRFIP2 RANBP9 DLEU7 VOPP1 TSPAN10 ZNF180 EIF4G2 COL4A2 MON2 CHST9 PLBD2 HFE MS4A4A SGMS1 INSIG1 HCFC1R1 TIPE1 SIK3
NUP155 ADRA1D ATP23 COQ4 GPR39 NFE2 NALCN MRPL45 KBTBD4 CALM1 AGO2 MTNR1B SPIRE1 PAX9 AQR MPZL2 BBLN ABCF1 GOLT1A RIPOR3 LRCH1 YAE1 SLC35B4 GALNT7 RIBC2
MRPL13 RASD2 TSC22D2 WDFY3 MAN1C1 EIF5A BTRC PPAT ADISSP PPA1 SF3B5 ANKRD12 DCAF8 SDHAF4 EN1 GCA ARRB1 STX16 PIK3IP1 NFYC MSC CCNB3 HINFP SGO2 VTA1
DOK3 INAVA SLC35C1 SMIM36 ASB3 MOB1B MAZ CHN1 TXNIP ZNF846 WWP2 IVD TENM3 SH3BGRL MSR1 ESAM TDP2 HEXD GJA5 RUBCN DRD4 CCDC169 RCAN3 PITPNB CHD2
TTLL1 RRM1 NEXN RIIAD1 SLC16A13 RND3 WIF1 CCND3 GATAD2A FAIM2 PTPRD ITGB6 SYNC MAP3K5 HEXIM1 CTNND2 KLF5 RHD TIMM17A CCDC71 GPLD1 BCL3 SYNGR2 FBXO39 ASGR1
FOXA2 LOXL3 G3BP1 CALM3 UPK1B PDXK NBEA GRIA1 CDH12 EOMES BMS1 ADAM19 CRYM FKTN MRS2 PDIA5 SLC10A7 ACTR3C MIEF1 NDC1 VMP1 CASZ1 DNAAF3 EMID1 DAGLB
AGFG1 MYL12B USP15 C19orf38 BEX3 PKP4 SYMPK MCOLN2 HRG SCAF1 HYPK FAAP20 STYK1 SPIDR AQP3 TRIM46 CFAP52 SDCBP2 ERCC1 INSM2 TBCC ABCA1 PTGDS ABHD12 TMEM229B
THOC7 RAP2C PTPN12 GLUD1 RUNDC1 COPS4 TSLIG1 SNAI1 TM2D3 ATP2A3 PLEKHH3 ALKAL1 ZNF704 CXCL5 ENAH FTCD VWA5B2 ACOT12 RRP9 UGGT2 WDR1 GEN1 NAGK ETV1 TMEM69
PITPNM1 WNK4 SALL1 ANAPC7 ATAD2 PDGFD H2AZ1 ANKRD37 DPP3 MTERF4 EYS TET1 SMYD1 ADGRE2 RHOBTB2 RHBDF2 MTF1 HSD17B7 ZNF395 CENPS UBIAD1 GPR158 CSNK1G2 CFAP74 BMP1
SEC16B SUSD6 DIP2C-AS1 ZNF2 BCO1 ITGA3 CCDC50 ZFYVE19 PLD1 MED12L UPP1 AMFR MMP1 TSTD3P RIPOR2 WDR24 MVD NPM2 SMARCB1 ENTREP3 ATF7IP MRPS5 DUSP4 INO80B-WBP1 TYK2
TTC6 POGLUT2 PLEKHA8 LDLRAD4 RPRD2 ZNF516 DEDD2 DDX54 AKNA CYRIA RASA2 P4HTM SMARCA4 COMTD1 IL12RB1 TMEM71 HOXA6 LSM2 YDJC HESX1 C1orf74 LY6K STIM2 PEDS1-UBE2V1 NUDT13
CD72 TAC1 LAMA5 OSGEP ILF2 TUBE1 PLSCR5 BTLA RAB4B HSPB2 RPRM CLCC1 PGBD5 CADPS ABCF2 H4C1 ARPC5L MAPK8IP3 CLGN TRA2B ATP1A1 CCDC160 PGAP1 KLHL7 TATDN1
FABP7 PIGO CCDC174 GINM1 PTGR2 DICER1 TACC2 ATXN7L3 WFIKKN2 FCHO1 NUP58 DERL2 BTBD16 KNL1 DEF8 POU6F2 SSTR3 SNX18 MTMR11 SEPTIN2 NGB FOXL2NB L3MBTL1 NUP62 ZNHIT3
TBC1D9 TMED10 PTPRE NMRAL1 CMC1 PRDM13 EXD1 ZNF280D ZNF765 EIF4H IGLV2-23 FOXL3 ZNF76 GRIN2B CALM2 HOXB9 FGFR3 ZBTB12 AK7 ST3GAL3 GALE RHEBL1 PAQR9 SLC50A1 VWA3A
HUS1 ADARB2 KCNIP1 NPY1R CCDC63 KRR1 TSFM CCDC18 SERAC1 OLA1 IKBKE TPD52L1 LARP7 SPON2 TLR6 ARV1 RMDN3 PIGG MSGN1 KEAP1 SPRING MBNL1 HUNK TRIM6-TRIM34 AKT2
POLR3C PKD2L2 FA2H COLGALT1 ASTL TM9SF1 SOX1 SLC26A4 H2AC4 ASAH1 SLC26A7 TANGO6 LRRC26 KRI1 BOLA1 DTNB IGSF11 SPRY4 ECHDC3 LRRC61 INTS2 DPM2 SULT1C2 DLGAP2 PON3
MOCS1 ACSS1 TTC7A FASTKD3 MTFP1 C6orf47 DIAPH3 MPP2 CATSPERZ ARHGAP25 CLDN3 PEDS1 ARSB SPAG4 WSB1 ADAM10 SYDE2 PCDHB16 TARS3 ARAP1 IL11 AMPD2 MAP3K10 ARHGAP44 CYP1A1
RSL1D1 SFXN5 DLGAP1 RASGEF1A ING3 GTPBP10 MT-CYB ANKRD34B KIAA1671 TFF1 KRTCAP2 AMN1 HTR1B UBQLN2 BNIPL LPCAT3 ATP8B2 PPIL1 PARD3 SEPHS1 KPNA6 YWHAH CYB5A TRGV9 LCA5L
RHOD HSD17B8 ITPR3 NGDN TRIM47 SLC18A3 DDX41 CASTOR3P CCDC38 FAM184A BMP2K ULK2 MBD5 APBB2 RPP25L TMEM139 KLF4 PPDPFL ZNF205 STMND1 SH3BP4 ELN SLC35B2 ZNF254 GSTCD
TLCD2 NPEPPS BLOC1S2 CDCA7L KDELR1 CDKN2B TBCA ATXN7L2 SLC26A9 SLC44A2 SLC12A1 HEG1 GREB1 SREK1IP1 SHLD3 CHGB SORL1 TUBA4B GAL3ST3 AVPR1B ULK4 RBCK1 CPNE2 TBXAS1 TUFT1
TAAR6 RSBN1L NES AFAP1 CEP112 DHRS9 GPI RAN TVP23A GABRA5 SLC22A2 NR1H3 DNMT3A TMPRSS3 DCPH1 NAA16 TKTL2 TPRN TRPM4 MRPL58 CRYZ LRRIQ3 AJUBA SYNRG EIF4B
PCYT1B DIXDC1 CUEDC1 SLC37A3 GABARAP CDH1 VPS37D HADHB SPINT3 MAP4K5 ATP11C AATF LYRM9 CCDC9B RITA1 ESRRG ZNF385D GPNMB C6orf141 HACL2 CORO7 HADHA MAST2 ELOVL2 C7orf25
CRP CACNG6 SPMIP2 EPHA5 ARHGAP9 COMMD9 BAMBI PIP4P2 JADE1 EBI3 ABHD1 KNTC1 RPL5 KCNJ10 LRRC40 PDIA6 RIMOC1 LRRC8E CPM COL15A1 OTUD1 CYP46A1 STK17A HDDC3 TMX1
RBBP8NL CCDC190 HOXD11 TMPRSS4 DNLZ DEAF1 ALX1 SLC16A3 GABPA NIP7 U2SURP SLCO5A1 ACAD8 TTYH3 LETMD1 LAMA4 NARS1 HNRNPC MRPS22 PRKAA1 SIPA1L1 RASSF2 APEX1 RBMXL1 CPA1
ARHGAP30 ATXN1L MROH6 ODF4 BMP3 DIRAS3 GPBP1L1 NHERF1 MINDY1 MESD KCNS2 ZNF638 CCDC6 C11orf52 LEF1 ST3GAL2 PMP22 LBR REEP5 FZD3 RGS2 SELENOP TRIM14 BARHL2 MYADM
WIPI1 TUBGCP5 CDC25B METAP1D MTOR AMDHD1 H2AC6 CDC42EP5 RMI1 TP53I3 RALGDS GP6 TBC1D12 IGLV9-49 ATIC CEP57L1 USHBP1 MIX23 IRS4 CYBC1 UBB MAD2L1 ZNF385A TAF4 TMEM213
SLC49A4 ALG8 PIEZO2 NT5DC2 RFK SMG6 PLCH1 SLC35G2 NELFB RALA TRGV1 FAAH2 DYNC2H1 IL23A NOL7 B9D1 CHRNA9 RAPGEF3 NEK1 SEC14L2 CETN3 NUMB RBPJL PDE4DIP DRC7
WDR74 ZNF432 ADCY9 POU3F3 NSFL1C B3GALNT1 CALML4 SEPTIN11 SLF2 RNF225 GSTA4 ANAPC2 ETV6 PPT2 NEGR1 CAPZB C9orf40 LYPD6 URI1 RREB1 STEAP3 CYB561 TMEM87A SH3D19 IL17B
UROD OSBP2 ECHS1 POLR2K WNK3 ABCG1 GABARAPL1 C2orf80 GALNT17 EYA2 ATG4D OLFML3 PLAC8 VPS35L E2F8 ZWINT PACC1 INA HMGXB3 CDC20B HECTD2 ZSCAN2 TRIM22 CDIN1 UBE2E3
TMUB1 CBARP PDLIM1 ZNF513 KLF10 CPS1 CCDC59 EAF2 WNK2 PLA2R1 FOXH1 ARL14EPL ETFRF1 SLC44A1 PPP6R1 ZSCAN5A NENF RAP1GAP RANBP2 NR2C1 COMMD1 PHC2 ICA1L ARHGAP23 SLC22A23
GALR1 PAPLN HERC1 MSH6 UBC NBPF1 PRR12 ZNF800 ZSCAN18 MOSMO GATC MINDY2 PIMREG TERF1 TXNRD2 CUL9 C1QTNF1 CSTPP1 DOCK10 INPP5F ATG10 RNF186 LGI2 FAM217B MAP3K14
LSM1 DNAJC27 INPP5K SMO KCNA2 DDX47 SLC39A7 STAMBP NSMCE2 ADPRS NCAN DZANK1 TBX5 CIP2A MFGE8 GOLGA4 PIGW FHIP1B BRCA2 LDLR SRSF2 DCN SMC1A ATAT1 KLHL3
SMYD4 SALL4 ZFYVE9 CHRNA6 FABP3 TSPAN13 LRRC43 MTARC1 CDKN1C PPP3CB TRPC7 JAK2 NEUROD1 COXFA4L3 ST8SIA1 APPL2 WBP4 ANXA2 NAALAD2 PI4KB ZNF792 POLG PGBD1 TMEM215 HMX2
GLDN UPP2 NEK4 LRRC47 SLCO1A2 TRPC4AP NAGLU FNDC5 C5AR1 THNSL1 ANKS6 PCBP4 HNRNPH1 LIN28A MAL2 L1CAM HHIPL2 ERN2 DDX42 EPPIN MCF2 DCUN1D3 C22orf46P CAMKK2 ATP6V0A4
NFKBID DOP1A NETO2 NDUFAF6 PBLD PHLDA1 YAP1 CEP126 CASKIN2 APP HS3ST2 NYX FIG4 TXLNB RPRD1B PHACTR3 POLR3D NDUFA13 MOGAT2 NRROS ITIH2 STX4 SMIM10L1 SIM2 CYP1B1
MYO5B MUC12 GPC4 PBX1 PRC1 MFSD12 CRIP3 FAM120A2P WWOX LRIF1 KCNK15 HSPA4 NRXN1 CTDSPL2 SPOPL MELTF DENR DIS3L2 THAP5 POLR1A INSM1 VDR STXBP5 NPFFR1 CDC20
CUZD1 IGLV3-10 DMTF1 CDH18 EFCAB6 PRR36 ALDH1A2 RFX5 ST8SIA4 SPHKAP APOBEC3D N4BP2 TMEM182 CLSPN ACSL6 DYNC2I2 SLC25A1 GTF2IRD1 TRABD2A LITAF SRXN1 IL1A EEF2K USP51 CCDC81
SYT7 MFAP4 ELMO1 SYT5 PLCXD1 DHDH WDR82 RORB PTMS BZW1 TRBV6-1 ZMPSTE24 CRTC3 LHFPL1 CACNA1A KCNG1 HSPB2-C11orf52 LRP10 MYO1F AP1G1 ADAP2 UBTF DCBLD2 SYAP1 TBL1XR1
TMEM245 MAD1L1 LRRC49 BOP1 SEZ6L2 CENPV BRIX1 MTHFR DGKE BRICD5 MATN2 MARCKSL1 EPM2A AGO1 RPL14 CD79B SPSB4 ST7 TRIM35 FBXW8 SSC5D ZZZ3 UBE2D4 VCP RIPK2
MTCL2 CEBPG PLA2G3 AP1G2 HDAC4 MFSD6 NIBAN2 TMEM132A NKX2-2 COQ8B COPB1 ARHGDIG TCF7 FAM133B CBX5 RESF1 TNPO1 CCNI2 DACH2 PBX4 TGFBR2 ZNF256 MAGOH ELAPOR2 ITPKB
MT1G BACE1 FERMT3 SERPINB7 ADO ARNT TAF4B CGB7 SLC25A6 AKT1S1 DCBLD1 ZDHHC14 TMEM255B METTL24 PLK2 AZGP1 ZNF701 ERI3 BOD1L2 THNSL2 TNFRSF6B SNUPN SNAP25 BTBD9 PTBP3
ATF5 RNGTT TAS1R3 SCGN CD300A RAD23A HOXB5 IFT140 KLHL24 DRC12 KLHDC7A FOXG1 FOXA3 ST18 WDR62 PUS7 APBA2 MREG IMPA1 CBX1 NUFIP2 ZKSCAN3 FAM168A PALB2 SNX19
COIL LTBP3 CHCT1 BATF3 GRIFIN SRSF4 RTEL1 CERT1 OTULIN GRPEL1 ZNF232 YKT6 LPIN1 UBE2G1 WWC3 BTBD19 CCDC112 RALB ADAMTS1 GFM2 PKP3 ADRM1 C5orf47 MFSD2A CWF19L2
ANXA6 ACSS2 PRDM10 SEMA3C CROT C10orf105 CAV2 GFPT2 TMEM59 ASPH STAP2 SPINT2 SKA2 UBAC1 SLC8A1 SLC1A5 SYNGR4 SEPTIN5 YIPF5 MYH2 CCSER1 RTN4 ATAD3A ADA GREM1
MAPK1IP1L INO80C RPL6 MNMIP1 GDAP1 PTP4A1 AREL1 TRAPPC1 CD109 RC3H1 S1PR3 RDX GANC PIGL LRRC36 SDR39U1 C1QTNF9 LZTS2 ERCC6L2 UBE2V1 NEURL1 TSPAN4 RGS6 SYN3 ADAMTS9
BCL2L12 MZF1 MLYCD C2CD3 ALG6 POLM RFTN2 OR13A1 NR2E3 MCM3AP TMA7 CCDC88B PRAF2 MYEF2 PRDX6 LRTM1 RNF34 RRBP1 NEIL3 SLC3A2 NKX3-1 STARD4 AGR3 TM7SF3 COMMD5
